Transcription factor: ALX3 (ALX homeobox 3)
Species: Homo sapiens
Database: ChEA3, GTEx co-expression library
Content: the 300 genes whose expression follows the factor's most closely across GTEx samples

Co-expressed genes (300):
TCF23, EMX2, LINGO2, FRMD6-AS2, SERTM1, LINC01397, PHF21B, PCSK1N, IL17RD, CRMP1, RIMBP2, NLRP1, SYNGAP1, SGSM2, EMX2OS, NSG1, CHST8, INSM1, PLD3, CSTPP1, PTPRN, SCG5, POMC, MIAT, TUB,
ZFR2, ASIC4, MAP6, BAIAP3, KSR2, ZNF667, RAP2C, CELF3, PRR36, CPT1C, PTN, PRL, TMEM179, TTC3, LINC00665, NALF1, P4HTM, USP11, AGAP3, TBL1X, RHBDD2, RTBDN, VWA7, SLC22A17, TCEAL2,
FRMD7, TNK2, MEIS3, CHD5, NNAT, NTN5, PPFIA3, NYAP1, LHX3, UNC79, LONRF2, SIX6, NAT14, BEX1, COL9A2, BRD3OS, RALGDS, SSBP4, FOXO6, TRO, ZSCAN1, DMRTC1B, ATAT1, IGSF1, CBARP,
TCEAL6, SEZ6L2, ARFGAP1, MAGEF1, KNDC1, SH3GLB2, DSCAM, DCAKD, PTPRA, ZBTB8B, MIR7-3HG, MORN4, POU1F1, WDR17, TTBK1, GNB3, GPR50-AS1, BEX2, HTATSF1, REPS1, BAALC-AS2, TMEM63C, NEUROD4, TMEM158, POMGNT2,
RAX2, LINC00632, ZNF667-AS1, GPR173, GLRA4, GH1, MAPK10, TNPO2, COL22A1, UNC13A, SHISAL1, P3H3, MSI1, FBXO2, COG7, SYT5, TERF2IP, AHI1, LINC01201, MYO15A, DPP6, FAM171A2, DENND6B, SLC6A17, FAM107A,
STK26, TCTN2, TRPC3, AMPD2, KIF1A, ARHGEF4, TSPOAP1, ARHGAP36, MAPK11, SLC25A14, RTL5, LHB, SCG3, CALY, NLGN2, EHMT2, PRRT3, MEAF6, JAG2, JPH4, GNG4, BSCL2, LINC01574, PODXL2, ATP8A2,
GDI1, NRSN2, ATP13A2, TBX19, RUNDC3A, SYT17, AP3B2, CRB2, HARS1, CLSTN1, MAPRE3, HAP1, VAMP2, CDIP1, RUFY3, COL11A2, CDK5R2, SCG2, CUTA, ATCAY, FAM131A, ZSCAN18, MRFAP1, PPP1R37, ICA1L,
ATP6V0A1, MORF4L2, LMTK3, CHGB, SLC4A8, LRRC4B, EYA1, KCNH3, ARL3, JAKMIP3, HUNK, LINC02282, AHCYL1, ADGRB1, CEP126, TMEM130, PALM, LHX2, GNAS, MELTF-AS1, CSRNP3, PROP1, LINC01567, RIC3, CES4A,
DTX3, GPR143, BRF1, NAT16, B4GALNT4, ABCG2, PTPRN2, TENM4, ADGRB3, UNC5D, GPRASP2, SLC7A14, RSPO1, PRAF2, GPR19, CPE, GPRASP1, PCNX2, TGFBR3L, BRSK1, BBS1, RIMS4, BEX4, MRFAP1L1, LINC02310,
VPS26C, DRD2, RADX, LINC00269, MED29, NOL4, MCF2L2, GDAP1, ZNF540, TCEAL5, PHACTR3, ATP1B2, BEX5, HSD11B1L, STMN3, NRSN1, SYTL4, MANEAL, PNMA8A, GPR61, CGA, ADAMTS19, ASTN1, NPDC1, ATP6V0E2-AS1,
CELSR3, SARAF, PLEKHA6, REEP2, FAM171B, SFT2D2, PPP2R2C, CACHD1, GRIA2, STX1A, NIM1K, ARHGAP33, GNAZ, SIX3, PRPF19, CAMKK1, MSI2, CHST10, CYP20A1, CACNB3, ZC3H12B, TMIE, GPR161, BPIFB3, FBLL1,
ARF3, CTNND2, C19orf81, LRP4, LINC00683, L3MBTL1, FXYD6, DZIP3, PRRC2B, B3GAT3, PURG, REST, GABRB3, DSCAML1, DTNA, NAALAD2, GNAO1, SNPH, NELFCD, ABCC8, NOVA2, SALL2, BAALC, GUCD1, STYX
